Organism: Homo sapiens
Source: ChEA3 tissue library, upper GI
Content: genes co-expressed with the factor in samples of this tissue

Co-expressed genes (300):
TEX29, TXNP3, RP11-190G13.4, RP4-700A9.1, RP4-633I8.3, AP000619.5, SETP20, RP11-115L11.1, AC104308.2, RP11-277B15.1, RP11-429A20.2, CCKBR, HNRNPA1P21, RP4-612C19.1, TRIM63, GJC2, RPL21P38, RP11-1267H10.4, AURKC, AMHR2, RP11-416L21.1, RP11-681N23.1, ARL14, FKBP1B, LGALS2,
SPINK1, ANXA10, GATA6, CTB-102L5.4, RPL30P14, FTLP5, RP11-278L15.6, CYSTM1, AC009977.1, RPL21P40, HPDL, GSTA1, MRPL39, SMIM24, ARR3, AGR2, AFM, C16orf89, CHKA, RPS12P23, GCNT1, UGT8, SERINC4, CRKL, GATA5,
RPS6, EGLN3, CTA-963H5.5, AC018892.9, TMEM238L, SULT1E1, ELOVL4, ZNF77, VWA5A, CARNS1, CLUL1, MSH5, FCMR, MTHFS, AC091492.2, RPL12P17, FBP2, B3GNT6, ADRA2B, PPM1H, PRR15L, RGS4, H2AC18, MFSD6L, FOXQ1,
PDCD4, CFL1P5, GDF15, EPCAM, SLC29A2, FOXP4, RPL12P26, GATA4, AGPAT5, SPDEF, TOX3, MSMB, IHH, CDK2AP2, PNMT, RP11-471B18.1, BAHCC1, RBBP8NL, TMEM92, CLDN18, MST1P2, HMGCS2, SLC38A4, SPDYE12, STARD10,
VSIG2, THEMIS, RPL3P1, DCDC2, P2RY8, C9orf152, GLB1, RELL1, RPL32P31, FLRT3, RP11-112J1.1, ETV2, TMEM38A, RP11-7D5.2, PRKAB1, AC005086.1, RMDN1, ETNK1, CACFD1, SLC44A3, C2CD4B, AC092570.3, HDHD3, RIDA, CTC-487M23.8,
CYP2W1, C1GALT1, DDC, SLC43A1, RPL7P49, ARHGAP17, RPS27AP3, VSIG1, PHKG1, MECOM, FAR1, SULT1C2, RP11-588L15.1, C19orf33, NR0B2, SLC39A5, PDIA5, VILL, SLC12A2, HSH2D, MST1L, TPM3P9, PRR15, ELF3, RFLNA,
ABCD3, TMEM150A, CLDN12, ETV4, VGLL4, AOC2, RPL3P8, FOXA1, RP11-613F7.1, RPS15AP38, CCDC183, TSPAN8, TXNDC17, H2AC19, CTC-458A3.1, RPS15AP12, DAPK1, RP11-360O19.5, RASSF7, CTSE, USP6, FOXA2, ACP2, RPL39P38, KRTAP9-6,
CPD, EGLN1, GPRC5C, MRM3, CDC42EP1, AP000580.1, HSFY1, GALNT3, RP11-235E17.2, AC068137.13, ATF3, CDYL2, SEMA4G, COMT, SLC19A2, CYP2S1, CTC-543D15.1, H2AC16, C8orf74, OCLN, TXNIP, SSR4, RNF2, PTP4A1, CLDN23,
ZDHHC2, AP3B1, MRPL54, ENPP5, ZNF197, PHLDA2, TLK1, CDNF, RP11-744K17.8, GPR160, H2BC8, SLC68A2P, RP11-254G11.1, RPS27AP2, KLHL25, RPL32P34, SAT1, GCOM1, AC008759.1, RPS17P5, GSTK1, ARFIP2, MRPL23, RPL27AP, AC096664.1,
RP11-771F20.1, YDJC, SLC67A2, ARMCX6, DNAH10OS, ZNF776, PTPRJ, HNF4G, ZNF764, TMEM41B, RPS7P8, PURB, AMD1, ERBB3, SH3BGRL2, CRYL1, RPL36AP48, NOA1, GPAT2, CGN, CYP2C9, HNF1A, S100P, MYO1A, RPL23AP97,
TOB1, SMG1P7, MROH7-TTC4, LRRC31, ETFB, BCL6B, TSTD1, UNC5CL, SLC38A11, DEPTOR, TXNDC11, F2RL1, MRPL4, TYW5, UBR1, TOLLIP, CXADR, RP11-529A4.7, DDI2, TSEN54, BLNK, ASPH, SLC17A9, SERPINA4, OR7E21P,
RIPK3, ARSL, CHM, GHDC, MRNIP, CTD-2182N23.1, TNFRSF11B, BBC3, PPP1R37, PPP1R14D, OCIAD2, SCO1, CBX3P3, KLRK1, RP11-267J23.1, HSPE1P2, EPS15, RPS15AP40, TMEM210, KCTD8, SUMF1, UGT2A3, RPS6P16, CRB3, FXN

Transcription factor: PPARG (peroxisome proliferator activated receptor gamma)
